# GO0033136 serine phosphorylation of stat3 protein

Organism: Mus musculus
Source: miEAA, miRWalk GO mature

microRNAs (1):
- mmu-let-7b-5p
